# regulation of Notch signaling pathway

Organism: Danio rerio
Source: Gene Ontology annotations
Aspect: biological process
Evidence codes: IBA biological aspect of ancestor; IGI genetic interaction; IMP mutant phenotype; ISS sequence or structural similarity

Any process that modulates the frequency, rate or extent of the Notch signaling pathway.

Genes annotated directly (17):
- arl6 (ARF like GTPase 6): acts upstream of or within, IMP PMID:24681783
- bbs4 (Bardet-Biedl syndrome 4): acts upstream of or within, IGI with ZFIN:ZDB-MRPHLNO-050308-16, ZFIN:ZDB-MRPHLNO-060208-1 PMID:24681783; IMP PMID:24681783
- cad (carbamoyl-phosphate synthetase 2, aspartate transcarbamylase, and dihydroorotase): acts upstream of or within, IMP PMID:25294789
- dla (deltaA): acts upstream of or within, IGI with ZFIN:ZDB-MRPHLNO-050308-16, ZFIN:ZDB-MRPHLNO-060208-1 PMID:24681783; IMP PMID:24681783
- egfl6 (EGF like domain multiple 6): acts upstream of or within, IMP PMID:25952972
- fezf2 (FEZ family zinc finger 2): acts upstream of or within, IMP PMID:25319688
- foxc1a (forkhead box C1a): acts upstream of or within, IMP (part of somitogenesis) PMID:25724646
- gmds (GDP-mannose 4,6-dehydratase): acts upstream of or within, IMP PMID:34400136
- il10 (interleukin 10): acts upstream of or within, IMP PMID:35840681
- llgl1 (LLGL scribble cell polarity complex component 1): acts upstream of or within, IMP PMID:22492354 | involved in, IBA
- mfng (MFNG O-fucosylpeptide 3-beta-N-acetylglucosaminyltransferase): involved in, ISS; IBA
- mib1 (MIB E3 ubiquitin protein ligase 1): acts upstream of or within, IMP PMID:21688347
- pappa2 (pappalysin 2): acts upstream of or within, IMP PMID:25236600
- prss23 (serine protease 23): acts upstream of or within, IMP PMID:23213106
- rfng (RFNG O-fucosylpeptide 3-beta-N-acetylglucosaminyltransferase): involved in, ISS; IBA
- thsd7aa (thrombospondin, type I, domain containing 7Aa): acts upstream of or within, IMP PMID:27484901
- yjefn3 (YjeF N-terminal domain containing 3): involved in, IMP PMID:30705153

Genes annotated directly: involved in, IBA (6):
- galnt11 (UDP-N-acetyl-alpha-D-galactosamine:polypeptide N-acetylgalactosaminyltransferase 11 (GalNAc-T11))
- llgl2 (LLGL scribble cell polarity complex component 2)
- neurl1aa (neuralized E3 ubiquitin protein ligase 1Aa)
- neurl1ab (neuralized E3 ubiquitin protein ligase 1Ab)
- nle1 (notchless homolog 1 (Drosophila))
- pofut1 (protein O-fucosyltransferase 1)

Further genes annotated to more specific terms (25):
- aak1b (AP2 associated kinase 1b)
- angptl2b (angiopoietin like 2b)
- asb11 (ankyrin repeat and SOCS box containing 11)
- bloc1s2 (biogenesis of lysosomal organelles complex 1 subunit 2)
- bmp2k (BMP2 inducible kinase)
- chac1 (ChaC glutathione specific gamma-glutamylcyclotransferase 1)
- dlb (deltaB)
- dlc (deltaC)
- dld (deltaD)
- dlk2 (delta like non-canonical Notch ligand 2)
- fbxw7 (F-box and WD repeat domain containing 7)
- gpr183a (G protein-coupled receptor 183a)
- hif1an (hypoxia inducible factor 1 subunit alpha inhibitor)
- mettl3 (methyltransferase like 3)
- mrpl4 (mitochondrial ribosomal protein L4)
- nedd4a (NEDD4 E3 ubiquitin protein ligase a)
- neurod1 (neuronal differentiation 1)
- nrarpa (NOTCH regulated ankyrin repeat protein a)
- nrarpb (NOTCH regulated ankyrin repeat protein b)
- numbl (NUMB like endocytic adaptor protein)
- rmp64 (ribonuclease MRP subunit p64)
- si:ch211-194k22.8 (si:ch211-194k22.8)
- tm2d1 (TM2 domain containing 1)
- tm2d2 (TM2 domain containing 2)
- ythdf2 (YTH N6-methyladenosine RNA binding protein F2)

Identifier: GO:0008593
Synonyms: regulation of N signaling pathway; regulation of N signalling pathway; regulation of Notch signalling pathway
Parent terms: is a regulation of signal transduction
Regulates: regulates Notch signaling pathway
Child terms with annotated genes: negative regulation of Notch signaling pathway (18); positive regulation of Notch signaling pathway (9)
